Organism: Mus musculus
Source: miEAA, NPInter mature

microRNAs (7):
mmu-miR-185-5p, mmu-miR-326-3p, mmu-miR-330-3p, mmu-miR-3473a, mmu-miR-470-3p, mmu-miR-709, mmu-miR-882

microRNA set: Coro2b
